GO term: epithelial cell morphogenesis
Species: Bos taurus
Database: Gene Ontology annotations
Description: The change in form that occurs when an epithelial cell progresses from its initial formation to its mature state.
Identifier: GO:0003382
Parent terms: is a cell morphogenesis; part of epithelial cell development
Child terms with annotated genes: endothelial cell morphogenesis (4); apical constriction (1)
Aspect: biological process
Evidence codes: IBA biological aspect of ancestor; IEA electronic annotation; ISS sequence or structural similarity

Genes annotated directly (7):
- RAB25 (RAB25, member RAS oncogene family): involved in, ISS; IEA
- VSIG1 (V-set and immunoglobulin domain containing 1): involved in, IEA
- GRHL2 (grainyhead like transcription factor 2): involved in, IEA
- CLDN3 (claudin 3): involved in, ISS; IEA
- RILPL2 (Rab interacting lysosomal protein like 2): involved in, IEA; ISS
- RILPL1 (Rab interacting lysosomal protein like 1): involved in, IEA; ISS
- SIPA1L3 (signal induced proliferation associated 1 like 3): involved in, IBA; IEA

Further genes annotated to more specific terms (5):
- AMOTL2 (angiomotin like 2)
- CDH5 (cadherin 5)
- COL18A1 (collagen type XVIII alpha 1 chain)
- LUZP1 (leucine zipper protein 1)
- MET (MET proto-oncogene, receptor tyrosine kinase)
